Gene set: GOBP_REGULATION_OF_TRANSLATIONAL_INITIATION_BY_EIF2_ALPHA_PHOSPHORYLATION
Species: Mus musculus
Database: MSigDB 2026.2.Mm, GO biological process
Description: regulation of translational initiation by eIF2 alpha phosphorylation
Exact source: GO:0010998

Members (8):
- Dnajc3 (DnaJ heat shock protein family (Hsp40) member C3)
- Eif2ak1 (eukaryotic translation initiation factor 2 alpha kinase 1)
- Eif2ak3 (eukaryotic translation initiation factor 2 alpha kinase 3)
- Eif2ak4 (eukaryotic translation initiation factor 2 alpha kinase 4)
- Fech (ferrochelatase)
- Hbb-bs (hemoglobin, beta adult s chain)
- Npm1 (nucleophosmin 1)
- Tmed2 (transmembrane p24 trafficking protein 2)
